PMC6013028 F2
Homo sapiens, Enrichr library PFOCR Pathways 2023

Study: PMC6013028
Set type: genes read from a pathway figure of a published paper
Resource: https://pfocr.wikipathways.org/

Genes (11):
- ABCG5 (ATP binding cassette subfamily G member 5)
- ABCG8 (ATP binding cassette subfamily G member 8)
- APOA1 (apolipoprotein A1)
- CDX2 (caudal type homeobox 2)
- CETP (cholesteryl ester transfer protein)
- CYP7A1 (cytochrome P450 family 7 subfamily A member 1)
- FDPS (farnesyl diphosphate synthase)
- HMGCR (3-hydroxy-3-methylglutaryl-CoA reductase)
- LDLR (low density lipoprotein receptor)
- LPL (lipoprotein lipase)
- SOAT2 (sterol O-acyltransferase 2)
